ECABET
Homo sapiens, Probes & Drugs

Targets (4):
- NOXO1 (NADPH oxidase organizer 1): antagonist
- NR1I2 (nuclear receptor subfamily 1 group I member 2): biochemical pActivity 4.82
- OPRK1 (opioid receptor kappa 1): biochemical pActivity 4.72
- UREC: inhibitor
